GO term: positive regulation of cell growth
Species: Bos taurus
Database: Gene Ontology annotations
Description: Any process that activates or increases the frequency, rate, extent or direction of cell growth.
Identifier: GO:0030307
Synonyms: up regulation of cell growth; up-regulation of cell growth; upregulation of cell growth
Parent terms: is a regulation of cell growth; is a positive regulation of growth; is a positive regulation of cellular process
Regulates: positively regulates cell growth
Child terms with annotated genes: positive regulation of axon extension (13); positive regulation of collateral sprouting (2); positive regulation of cell growth involved in cardiac muscle cell development (2); positive regulation of chondrocyte hypertrophy (1); positive regulation of dendrite extension (7)
Aspect: biological process
Evidence codes: IBA biological aspect of ancestor; IEA electronic annotation; ISS sequence or structural similarity

Genes annotated directly (3):
- HYAL1 (hyaluronidase 1): involved in, IEA; ISS
- RPTOR (regulatory associated protein of MTOR complex 1): involved in, IBA; IEA
- ZNF639 (zinc finger protein 639): involved in, ISS; IEA

Genes annotated directly: involved in, IEA (26):
- MMP14 (matrix metallopeptidase 14)
- ADAM17 (ADAM metallopeptidase domain 17)
- A0AAF6ZDH4
- EIF4G1 (eukaryotic translation initiation factor 4 gamma 1)
- DERL2 (derlin 2)
- HDGFL2 (HDGF like 2)
- TRIM32 (tripartite motif containing 32)
- SFN (stratifin)
- YAP1 (Yes1 associated transcriptional regulator)
- AKT1 (AKT serine/threonine kinase 1)
- PSMD10 (proteasome 26S subunit, non-ATPase 10)
- CXCL16 (C-X-C motif chemokine ligand 16)
- ERBB2 (erb-b2 receptor tyrosine kinase 2)
- EXOSC2 (exosome component 2)
- EXOSC9 (exosome component 9)
- SUPV3L1 (Suv3 like RNA helicase)
- ADAM10 (ADAM metallopeptidase domain 10)
- CDKN2AIP (CDKN2A interacting protein)
- EGFR (epidermal growth factor receptor)
- EXOSC4 (exosome component 4)
- DDX49 (DEAD-box helicase 49)
- EIF4G2 (eukaryotic translation initiation factor 4 gamma 2)
- ARMC12 (armadillo repeat containing 12)
- CEP43 (centrosomal protein 43)
- NCBP1 (nuclear cap binding protein subunit 1)
- SDCBP (syndecan binding protein)

Genes annotated directly: involved in, ISS (5):
CIB1, CSNK2A1, MTPN, SLC25A33, SLC44A4

Further genes annotated to more specific terms (25):
- NEDD4L (NEDD4 like E3 ubiquitin protein ligase)
- EDN1 (endothelin 1)
- MEGF8 (multiple EGF like domains 8)
- RIMS1 (regulating synaptic membrane exocytosis 1)
- POU4F2 (POU class 4 homeobox 2)
- SYT3 (synaptotagmin 3)
- BMPR2 (bone morphogenetic protein receptor type 2)
- SMAD7 (SMAD family member 7)
- ZFYVE27 (zinc finger FYVE-type containing 27)
- ISLR (immunoglobulin superfamily containing leucine rich repeat)
- MUL1 (mitochondrial E3 ubiquitin protein ligase 1)
- ITSN2 (intersectin 2)
- UNC13A (unc-13 homolog A)
- ISLR2 (immunoglobulin superfamily containing leucine rich repeat 2)
- SEMA7A (semaphorin 7A)
- CPNE9 (copine family member 9)
- JUP (junction plakoglobin)
- SEMA4D (semaphorin 4D)
- EFNA5 (ephrin A5)
- CDH2 (cadherin 2)
- IGF1 (insulin like growth factor 1)
- DSCAM (DS cell adhesion molecule)
- TWF2 (twinfilin actin binding protein 2)
- VIM (vimentin)
- MAP3K13 (mitogen-activated protein kinase kinase kinase 13)
